Transcription factor: lin-37 (uncharacterized protein)
Species: Caenorhabditis elegans
Database: TransmiR v3, ChIP-seq

Level 1: binding at a predicted promoter (53):
cel-mir-1824, cel-mir-1828, cel-mir-1832a, cel-mir-1832b, cel-mir-2, cel-mir-2207, cel-mir-2216, cel-mir-2218a, cel-mir-2218b, cel-mir-2221, cel-mir-228, cel-mir-229, cel-mir-239a, cel-mir-243, cel-mir-245, cel-mir-249, cel-mir-35, cel-mir-354, cel-mir-356a, cel-mir-36, cel-mir-37, cel-mir-38, cel-mir-39, cel-mir-40, cel-mir-41,
cel-mir-47, cel-mir-4920, cel-mir-4927, cel-mir-4930, cel-mir-4932, cel-mir-4936, cel-mir-4938, cel-mir-52, cel-mir-5545, cel-mir-5549, cel-mir-5595, cel-mir-58a, cel-mir-58b, cel-mir-58c, cel-mir-64, cel-mir-65, cel-mir-66, cel-mir-71, cel-mir-72, cel-mir-77, cel-mir-78, cel-mir-790, cel-mir-799, cel-mir-8197, cel-mir-8200,
cel-mir-8205, cel-mir-8212, cel-mir-87

Level 2: binding at a promoter supported by high-throughput data (4):
- cel-mir-2213
- cel-mir-250
- cel-mir-4934
- cel-mir-61
